# isolated congenital syngnathia

Organism: Homo sapiens
Source: GenCC gene-disease validity submissions

Genes (1):
- VGLL2 (vestigial like family member 2): strong (autosomal recessive, PanelApp Australia)

Identifier: MONDO:0015409
